Organism: Homo sapiens
Source: Gene Ontology annotations
Aspect: biological process
Evidence codes: IDA direct assay; IMP mutant phenotype

Genes annotated directly (4):
- CLDND1 (claudin domain containing 1): involved in, IMP PMID:28244141
- HEG1 (heart development protein with EGF like domains 1): involved in, IDA (occurs in endothelial cell of umbilical vein) PMID:26780829
- MIR146A (microRNA 146a): acts upstream of, IDA (occurs in endothelial cell of umbilical vein) PMID:31926946
- RASIP1 (Ras interacting protein 1): involved in, IDA (occurs in endothelial cell of umbilical vein) PMID:26780829

Further genes annotated to more specific terms (15):
- ACAA2 (acetyl-CoA acyltransferase 2)
- ARHGAP11B (Rho GTPase activating protein 11B)
- BAK1 (BCL2 antagonist/killer 1)
- BCL2L1 (BCL2 like 1)
- BNIP3 (BCL2 interacting protein 3)
- BOK (BCL2 family apoptosis regulator BOK)
- FZD9 (frizzled class receptor 9)
- HSPA1A (heat shock protein family A (Hsp70) member 1A)
- MIR17 (microRNA 17)
- MPV17L (MPV17 mitochondrial inner membrane protein like)
- MTRNR2L5 (MT-RNR2 like 5 (pseudogene))
- NOL3 (nucleolar protein 3)
- SLC25A5 (solute carrier family 25 member 5)
- SLC35F6 (solute carrier family 35 member F6)
- TMEM14A (transmembrane protein 14A)

GO term: negative regulation of membrane permeability
Any process that stops, prevents or reduces the frequency, rate or extent of the passage or uptake of molecules by a membrane.
Identifier: GO:1905709
Parent terms: is a regulation of membrane permeability
Child terms with annotated genes: negative regulation of mitochondrial membrane permeability (15)
